Signature: Liver_Nakagawa04_53genes
Species: Homo sapiens
Database: GeneSigDB
Description: Table 4. Molecular function or biological process categories showing a significant fold change in genes belonging to that category as compared to the remainder of the up- or down-regulated genes
Tissue: Liver
Study organism: Human
Platform: affy_U133A
Source paper: PMID 15326482, Table41

Genes (36):
- APP (amyloid beta precursor protein)
- TGFB2 (transforming growth factor beta 2)
- NR3C1 (nuclear receptor subfamily 3 group C member 1)
- PLSCR4 (phospholipid scramblase 4)
- VCAM1 (vascular cell adhesion molecule 1)
- CDH6 (cadherin 6)
- IER3 (immediate early response 3)
- CDH2 (cadherin 2)
- PTPRF (protein tyrosine phosphatase receptor type F)
- F2R (coagulation factor II thrombin receptor)
- CDH13 (cadherin 13)
- SRPX (sushi repeat containing protein X-linked)
- PTGS2 (prostaglandin-endoperoxide synthase 2)
- CCL2 (C-C motif chemokine ligand 2)
- PAWR (pro-apoptotic WT1 regulator)
- COL6A3 (collagen type VI alpha 3 chain)
- FLRT2 (fibronectin leucine rich transmembrane protein 2)
- TFPI (tissue factor pathway inhibitor)
- TNFRSF11B (TNF receptor superfamily member 11b)
- ICAM1 (intercellular adhesion molecule 1)
- FGF1 (fibroblast growth factor 1)
- ALCAM (activated leukocyte cell adhesion molecule)
- PDGFA (platelet derived growth factor subunit A)
- SERPINB2 (serpin family B member 2)
- ITGA3 (integrin subunit alpha 3)
- IL6 (interleukin 6)
- PLAT (plasminogen activator, tissue type)
- PTX3 (pentraxin 3)
- ITGA6 (integrin subunit alpha 6)
- JUP (junction plakoglobin)
- GADD45A (growth arrest and DNA damage inducible alpha)
- LAMB1 (laminin subunit beta 1)
- CD36 (CD36 molecule (CD36 blood group))
- CCN2 (cellular communication network factor 2)
- JAG1 (jagged canonical Notch ligand 1)
- SERPINE1 (serpin family E member 1)
